dUTP diphosphatase activity
Sus scrofa, Gene Ontology annotations

Catalysis of the reaction: dUTP + H2O = dUMP + H+ + diphosphate.

Identifier: GO:0004170
Synonyms: dUTP pyrophosphatase activity
Parent terms: is a nucleoside triphosphate diphosphatase activity
Aspect: molecular function
Evidence codes: IBA biological aspect of ancestor; IEA electronic annotation

Genes annotated directly (1):
- DUT (deoxyuridine triphosphatase): enables, IEA; IBA
